mitotic G2 DNA damage checkpoint signaling
Gallus gallus, Gene Ontology annotations

A mitotic cell cycle checkpoint that detects and negatively regulates progression through the G2/M transition of the cell cycle in response to DNA damage.

Identifier: GO:0007095
Synonyms: G2/M transition DNA damage checkpoint; mitotic cell cycle G2/M transition DNA damage checkpoint; mitotic G2 DNA damage checkpoint; signal transduction involved in G2 DNA damage checkpoint; signal transduction involved in G2/M transition DNA damage checkpoint; signal transduction involved in mitotic G2 DNA damage checkpoint
Parent terms: is a mitotic DNA damage checkpoint signaling; is a mitotic G2/M transition checkpoint
Aspect: biological process
Evidence codes: IBA biological aspect of ancestor; IEA electronic annotation; IMP mutant phenotype; ISS sequence or structural similarity

Genes annotated directly (9):
- ABRAXAS1 (abraxas 1, BRCA1 A complex subunit): involved in, IEA; ISS
- BRE (brain and reproductive organ-expressed (TNFRSF1A modulator)): involved in, IEA; ISS
- CHEK1 (checkpoint kinase 1): involved in, ISS; IBA
- CLSPN (claspin): involved in, IBA; IEA
- DTL (denticleless E3 ubiquitin protein ligase homolog): involved in, IBA; IEA; ISS
- MSH6 (mutS homolog 6): involved in, IMP PMID:23314153
- NBN (nibrin): involved in, IEA; IBA; ISS
- PMS2 (PMS1 homolog 2, mismatch repair system component): involved in, IMP PMID:23314153
- TAOK3 (TAO kinase 3): involved in, IEA; ISS

Genes annotated directly: involved in, IBA (5):
CDK1, MRE11, TOPBP1, MRNIP, TICRR

Genes annotated directly: involved in, IEA (13):
- ATM (ATM serine/threonine kinase)
- BLM (Bloom syndrome RecQ like helicase)
- BRCA1 (BRCA1 DNA repair associated)
- BRCC3 (BRCA1/BRCA2-containing complex subunit 3)
- CDK5RAP3 (CDK5 regulatory subunit associated protein 3)
- DONSON (downstream neighbor of SON)
- FZR1 (fizzy/cell division cycle 20 related 1)
- GLTSCR2 (glioma tumor suppressor candidate region gene 2)
- MBTPS1 (membrane bound transcription factor peptidase, site 1)
- PLK1 (polo like kinase 1)
- RINT1 (RAD50 interactor 1)
- TAOK1 (TAO kinase 1)
- UIMC1 (ubiquitin interaction motif containing 1)
